Transcription factor: ZFP91 (ZFP91 zinc finger protein, atypical E3 ubiquitin ligase)
Species: Homo sapiens
Database: ChEA3 tissue library, endocrine glands
Content: genes co-expressed with the factor in samples of this tissue

Co-expressed genes (300):
DESI2, ZBTB38, PRDM10, SACS, LSM14B, TOX2, SOCS6, SLCO4A1, G3BP1, SLC38A2, PICALM, MED1, SLC38A1, PTPN1, SCRN1, CUL4B, ADAM9, ANKRD50, WDFY1, TRIM37, IPO7, FOXO3B, ARSJ, AGPS, SP1,
XRN2, FAF2, BPNT2, TMEM185B, LIMA1, NSMAF, FAM168B, PDGFC, TRIO, MTMR2, POLR3G, ARCN1, MYO1E, RP5-862P8.2, POLR2M, FGF2, TIGD2, PATL1, LYSMD3, ANKRD28, XPOT, FTSJ3, NCKAP1, PLEKHA8, TIMP2,
NIPA1, EIF4G2, DDX21, CLPB, AC093616.4, HDLBP, BCL9L, ZBTB6, PTPN11, SLAIN2, UBTD2, STT3B, PPP3R1, ENTPD4, CLIC4, RP4-657E11.10, TMEM51, LMAN1, POLR2B, TP53TG5, TSLIG3A, PRKD3, SRPK1, TAF4, LYPD6,
EIF2A, LRRC8E, BNC1, ENTPD7, DNMT3B, NPC1, MTMR1, GPR176, USP32, TANC2, EXOC8, EIF3A, MAP3K7, SERBP1, ATP11B, MID1, ZNF217, RP11-603B24.2, PPP2R3A, ZBTB26, FAM120A, TENT4A, PYGO1, SH3KBP1, PANX1,
OSBPL8, NR1D2, TMTC4, PPP4R4, VAMP7, PTBP3, CD2AP, TMX2P1, ERLN, RAB35, RP11-529K1.3, MTRR, AL109923.1, FAM199X, FLNA, OXSR1, ZBED4, SMC3, RBM12, MPP3, SMIM13, LHFPL2, CAMSAP2, SLC36A4, ODAD2,
HDGF, C15orf62, DHX15, SPAG1, RP11-729L2.2, PKM, FAM135A, TAB2, PARVA, MAPK6, NRAS, CNTF, MCMBP, ASIC1, HS3ST3A1, TRAM1, NDC1, SNX9, DUSP3, GPR75, IARS2, LANCL1, LA16C-60H5.7, CLTC, CORO1C,
BICD2, KDSR, ZBTB18, PRNP, SRGAP2D, PIGK, TEAD1, KBTBD4, EEA1, PPP2R5D, ANKRD27, CDC42BPA, CANT1, SLC4A7, LINC02693, SLC71A2, RHOQ, SMG5, AP1G1, RAB22A, MAPKAP1, APPL1, FBXW11, UBA6, MYO1B,
KPNB1, ABLIM3, DDX3X, AIDA, SEPTIN10, AHCTF1, PALM2AKAP2, TOR1B, TRAM2, EFL1, RAI14, MAK16, CTPS1, ZNF281, GNA13, CSE1L, NUP98, HEATR1, SLC7A1, CDCP1, METTL4, EPHA2, MPZL1, DEPDC1, URB2,
RFK, RRAS2, PLPP4, EPRS1, PLCZ1, FKBP15, LRRC59, PRPS2, ACLY, JAK1, IPO11, LHX1, ADORA2B, VPS35, TIGD3, TMEM183A, SERPINB7, ADO, OSBP, PSMD3, TXNRD1, SLC49A4, MELTF, LUZP1, MCIDAS,
TRPC1, KIF5B, PLK2, TXLNA, HNRNPA1P49, HMGA1P1, NCOA3, CTD-2010I16.1, PDCD6IP, ACTR5, EFR3A, EVC, SLC39A9, SINHCAF, KIF21A, GCN1, SPCS3, NLGN2, RFX7, NKRF, QSER1, SLCO1B3, BBS7, GPR39, SETD7,
IARS1, TIPRL, NOL6, YTHDF1, TRAF3, REEP3, RACGAP1, TBK1, RAVER2, HCN2, SACK1D, ANKRD33B, ZDHHC5, CSNK2A1, ENAH, SELENOI, CLINT1, STT3A, KTN1, BTBD10, COX5BP2, GRPR, SLC25A43, POGK, ENO1,
BMI1, CAMSAP1, RPS6KC1, CSGALNACT2, KPNA3, DCAF1, FBXO28, EPOP, GZF1, PRORP, ADGRL4, GULP1, NOP9, MSANTD3, DKK3, MTX3, ANAPC1, KRT79, CH507-9B2.5, PRKCE, TGFBR3L, FASTKD5, ARMC1, IQCJ-SCHIP1, STAU1
